Gene list: Stomatitis
Species: Homo sapiens
Database: Harmonizome dataset CTD Gene-Disease Associations
Link: http://ctdbase.org/detail.go?type=disease&acc=MESH:D013280
Set type: disease
Association: gene-disease associations by manual literature curation
Measurement: association by literature curation

Genes (403):
CSF3, NBN, XRCC1, IFNA2, TP53, BCL2, BAX, TYMP, CASP3, CDKN1A, FAS, CASP8, TYMS, ABCB1, ABCC1, BCL2L1, TGFB1, IL6, BIRC5, FASLG, TNF, TNFSF10, PARP1, ABCC2, RB1,
S100P, TOP2A, H2AX, MYC, ERBB2, MGMT, PRC1, IL1B, ABCG2, TRIM2, GSTM1, BIRC2, AKT1, CASP9, CDKN2A, PTGS2, BAK1, F3, VEGFA, XIAP, MDM2, CDKN1B, CTSL, TNFRSF10B, TFAP2A,
CDK2, FYN, BIRC3, HIF1A, CDK1, RRM2, GSTP1, JUN, SOD2, RELA, DPYD, DDIT4, FAM171A1, CCNE1, CCNB1, FHL1, VCAM1, VCAN, TAP1, CCL2, RUNX3, SRGN, BAD, TP53I3, MAGEA6,
MCL1, NOS3, GADD45A, BTG2, CYP3A4, FOS, UBE2C, CCNA2, TNNI3, TFPI, CXCL8, SERPINE1, BMP4, FDFT1, CSF2, EGR1, APOBEC3C, STAT3, SLC29A1, TNFAIP3, CASP6, RAD51, DDIT3, HSPA8, THBS1,
PTEN, IFNG, ABCC3, CCNG1, TIMP1, IL4, CYP3A5, VIM, CAT, ERBB3, FGF2, CASP7, CCND3, ALDH1A1, EIF4EBP1, RBM17, MAPK3, SPON1, COL1A1, POR, CXCL10, CCNG2, UNG, MAPK1, BID,
EGF, BUB3, CCND1, NRP1, MT1E, ATF3, HMGA2, TNFSF9, TAGLN, TFPI2, MPO, IGFBP3, IGF1, RFC3, BCAT1, HMOX1, SRI, PRNP, MKI67, DUSP4, EGFR, MMP1, CD40LG, PPARG, PLAT,
TNFRSF11B, EPO, ISG15, NFKBIA, BBC3, APEX1, TERT, NPPB, ANXA4, CFLAR, KRT8, BSCL2, PKP2, CHEK2, INSIG1, IGFBP4, BRCA1, TGFB2, VDR, CDH1, HSPB1, COL4A1, CSF1, PMP22, RBM34,
E2F1, MXI1, DCN, CHEK1, ERBB4, ICAM1, COL4A2, TNFRSF10A, CD44, TXNRD1, ARL6IP5, CHI3L1, DIABLO, MMP3, S100A4, PDE4B, EDN1, MAPK14, COL1A2, LAMC1, GFRA1, CP, MOK, RRM2B, PLAU,
CITED2, NOS2, IGFBP7, MDK, ANKRD1, MMP9, CYP1A2, ACKR3, BTG3, CDKN1C, INHBA, FBLN1, TUBB, NQO1, HDAC9, ACTG2, MCAM, TPM1, CTNNB1, SPP1, IGFBP5, KLF6, NGF, GAMT, BMAL1,
SPARC, EDNRA, AXL, NFAT5, MAPK8, CCN2, CASP2, COL6A3, ATP7A, XRCC5, ATF5, STAT1, GJA1, NR3C1, CEBPB, KDM4B, SDC1, AKAP12, SCD, MTHFD2, BCL2L11, LBP, KITLG, MAD2L1, CYCS,
CCNB2, IL10, ANXA1, PRKDC, LRBA, COL3A1, NR1I2, PCNA, EDNRB, LIMCH1, ASS1, RAB20, AREG, SGK1, MT1X, AKT2, MACF1, PRL, NFE2L2, CCND2, COCH, HSPA2, XAF1, DKK1, LCN2,
COX17, KCTD12, PMEL, EPHX1, ATF4, ID2, CYLD, KCNA5, FN1, CD274, RRAS, UCHL1, ALDH3A1, H4C3, PCOLCE, DKK3, KRT19, BUB1B, RPS6KB1, NBL1, NFATC3, BDNF, SERPINB2, HDAC4, VLDLR,
TCF7L2, CXCL12, CDKN3, PLK1, TNC, PRKCD, RIPK2, CA12, TGFBR3, CASP1, COL6A2, FANCI, DRAP1, TMC6, NKAIN1, F2, LIF, FOXO1, CDA, DUSP2, RGS1, CDC6, SORBS1, GSK3B, MT2A,
CXCL1, NOX4, ITPR1, NIBAN1, RPS27L, EMP3, RBPMS, NAMPT, MTOR, ABCA1, GOLGA8A, PLN, AURKA, HSPE1, BLM, MBP, RAMP1, TPD52, FLT1, MAP2K1, MAGEA12, FKBP5, TIA1, IFITM1, TUBA4A,
DHFR, CXCL11, MTUS1, IL15RA, RGS13, IL18, GDF15, EGR2, RBBP4, CCL7, RARB, S100A9, TLR4, LMCD1, PROCR, GUCY1B1, PPARD, TRAF1, NPPA, CLU, RPS6, LGALS3, CRABP2, SLC28A1, ERCC2,
ST7, HRAS, OSBPL10, TSC2, PLTP, ANGPT1, CALR, BNIP3, POSTN, PSAP, GEM, OGG1, RGS2, PLA2G4A, AMFR, IL23A, TIMP3, CDC20, APAF1, MAP2K3, RUNX1, SERPINE2, RARA, KRT18, ID3,
COL6A1, S100A11, SOCS1
